Organism: Homo sapiens
Source: DisGeNET, all sources
Class: Finding

Score 0.1 to 0.3 (182):
JAG1 APC ARVCF RUNX2 CDC42 CDH11 COL2A1 COL3A1 COMT CTBP1 DVL1 DVL3 DYRK1A ENG ERCC1 EXT2 BPTF FGF8 FGFR1 FLII FZD2 GAS1 GLI2 GP1BB GRIA3
HNRNPH2 HNRNPK IREB2 KCNJ6 LETM1 LRP4 SMAD4 MEF2C MEIS2 NFIX NODAL NONO ROR2 OPHN1 PEX1 PEX6 PITX2 PPP2CA PSMD12 PTCH1 DPF2 RREB1 SHH SIX3 SMARCA4
SMARCB1 SMARCC2 SMARCE1 SMS SON SOX4 SOX11 STIM1 CDKL5 MAP3K7 TALDO1 TBX1 TCF4 CRIPTO TFAP2B TGIF1 HIRA TWIST1 UFD1 WHCR NSD2 NELFA WNT5A XRCC4 ZIC2
BRPF1 LZTR1 ARID1A TRRAP CUL4B CNTNAP1 CDK13 SYNGAP1 AP1S2 FOXH1 AP4M1 NOG TRIP12 PIGL ADAMTS3 SEC24C FIG4 MED12 HDAC6 HUWE1 PQBP1 DEAF1 SLC35A1 TBR1 AP4B1
STAG2 RAI1 WDR4 CPLX1 SRCAP TXNL4A POLR3A AP4S1 ERLIN2 MAN1B1 RAB3GAP1 RAB18 IQSEC2 TAB2 POGZ MAPK8IP3 DENND5A AP4E1 RAB3GAP2 PARS2 SETBP1 AUTS2 TCTN3 KIFBP PGAP2
DLL1 CCDC22 ANKRD11 TAX1BP3 KCNK4 CDON ZDHHC9 KCNK9 PHF21A LARP7 SUFU FGFRL1 WNT4 PUS7 NSUN2 TMEM70 PHIP IFT57 PIGV VAC14 MCTP2 GATAD2B ARID1B ALX4 NXN
BCL11B TMEM237 UPF3B ALG12 FAT4 ROGDI EHMT1 ASXL3 MED25 TRAPPC9 PIGO DISP1 PIGY DOCK7 UBE3B ADAMTSL1 PGAP3 NACC1 TWIST2 TBC1D20 CCBE1 CKAP2L VPS13B FREM1 ARID2
JMJD1C CHAMP1 PIGW UNC80 SH3PXD2B NEXMIF P2RX5-TAX1BP3

Disease: Short philtrum
UMLS: C1861324
